# progressive myoclonus epilepsy 3

Organism: Saccharomyces cerevisiae S288C
Source: Alliance of Genome Resources disease annotations
Evidence codes: IMP mutant phenotype; ISS sequence or structural similarity

A progressive myoclonus epilepsy characterized by onset of intractable myoclonic seizures before age 2 years and developmental regression that has material basis in homozygous or compound heterozygous mutation in the KCTD7 gene on chromosome 7q11.21.

Associated genes (1):
- WHI2 (Whi2p): implicated, IMP PMID:30295347; ISS based on KCTD7 (Hsa) PMID:30295347

Identifier: DOID:0111446
Synonyms: CLN14; CLN14 disease; Epilepsy, Progressive Myoclonic, 3, with or without Intracellular Inclusions; EPM3; KCTD7-RELATED CONDITION; neuronal ceroid lipofuscinosis 14
Parent terms: is a autosomal recessive disease; is a progressive myoclonus epilepsy
